GO term: nuclear inner membrane
Species: Bos taurus
Database: Gene Ontology annotations
Description: The inner, i.e. lumen-facing, lipid bilayer of the nuclear envelope.
Identifier: GO:0005637
Synonyms: inner nuclear membrane; nucleus inner membrane
Parent terms: is a organelle inner membrane; is a nuclear membrane
Aspect: cellular component
Evidence codes: IBA biological aspect of ancestor; IEA electronic annotation; ISS sequence or structural similarity

Genes annotated directly (10):
- ATP1B4 (ATPase Na+/K+ transporting family member beta 4): is active in, IBA | located in, ISS; IEA
- DPY19L2 (dpy-19 like 2): is active in, IBA | located in, IEA
- LBR (lamin B receptor): is active in, IEA | located in, IEA
- PTGS2 (prostaglandin-endoperoxide synthase 2): located in, IEA; ISS
- SIRT1 (sirtuin 1): is active in, IBA | located in, IEA
- TERB2 (telomere repeat binding bouquet formation protein 2): is active in, IBA | located in, ISS; IEA
- TM7SF2 (transmembrane 7 superfamily member 2): is active in, IBA
- TMEM120A (transmembrane protein 120A): located in, IEA; ISS | is active in, IBA
- TMEM120B (transmembrane protein 120B): is active in, IBA | located in, ISS; IEA
- TMEM201 (transmembrane protein 201): located in, IEA; ISS

Genes annotated directly: located in, IEA (16):
- NEMP2 (nuclear envelope integral membrane protein 2)
- SPAG4 (sperm associated antigen 4)
- SMAD1 (SMAD family member 1)
- TMEM43 (transmembrane protein 43)
- A0AAA9S9T4
- PSEN2 (presenilin 2)
- SMAD3 (SMAD family member 3)
- SUN3 (Sad1 and UNC84 domain containing 3)
- ERN1 (endoplasmic reticulum to nucleus signaling 1)
- LEMD2 (LEM domain nuclear envelope protein 2)
- LEMD3 (LEM domain containing 3)
- SUN2 (Sad1 and UNC84 domain containing 2)
- TOR1AIP1 (torsin 1A interacting protein 1)
- SUN1 (Sad1 and UNC84 domain containing 1)
- LMNB1 (lamin B1)
- TERB1 (telomere repeat binding bouquet formation protein 1)

Genes annotated directly: located in, ISS; IEA (10):
RNF13, SIGMAR1, KCNH1, PLPP6, ARL6IP6, UNC50, NUTF2, NEMP1, SLC75A1, NRM
